Organism: Bos taurus
Source: Gene Ontology annotations
Aspect: molecular function
Evidence codes: IBA biological aspect of ancestor; IEA electronic annotation; ISS sequence or structural similarity

Genes annotated directly (4):
- TFB1M: enables, IBA
- FOXO3 (forkhead box O3): enables, IEA
- TFB2M: enables, ISS; IBA; IEA
- TFAM: enables, IBA; ISS

GO term: mitochondrial transcription factor activity
Interacting with the mitochondrial promoter DNA to modulate transcription by the mitochondrial RNA polymerase.
Identifier: GO:0034246
Synonyms: mitochondrial polymerase transcription factor activity; mitochondrial RNA polymerase binding promoter specificity activity; mitochondrial RNA polymerase core promoter proximal region sequence-specific DNA binding transcription factor activity; mitochondrial RNA polymerase core promoter sequence-specific DNA binding transcription factor activity; mitochondrial RNA polymerase transcription factor activity, sequence-specific DNA binding; mitochondrial sequence-specific DNA binding transcription factor activity
Parent terms: is a transcription regulator activity
